GO term: carbon-sulfur lyase activity
Species: Saccharomyces cerevisiae S288C
Database: Gene Ontology annotations
Description: Catalysis of the elimination of hydrogen sulfide or substituted H2S.
Identifier: GO:0016846
Synonyms: carbon-sulphur lyase activity
Parent terms: is a lyase activity
Child terms with annotated genes: cystathionine gamma-lyase activity (1); holocytochrome-c synthase activity (2); lactoylglutathione lyase activity (1); cysteine-S-conjugate beta-lyase activity (3); L-cysteine desulfhydrase activity (1)
Aspect: molecular function
Evidence codes: IBA biological aspect of ancestor

Genes annotated directly (2):
- STR3 (cystathionine beta-lyase STR3): enables, IBA
- YHR112C (putative cystathionine beta-lyase): enables, IBA

Further genes annotated to more specific terms (5):
- CYC3 (holocytochrome c synthase CYC3)
- CYS3 (cystathionine gamma-lyase CYS3)
- CYT2 (cytochrome c1 heme lyase CYT2)
- GLO1 (lactoylglutathione lyase GLO1)
- IRC7 (cysteine-S-conjugate beta-lyase IRC7)
